Organism: Homo sapiens
Source: GTRD 20.06 (part 2 of 2)
Method: at least one ChIP-seq meta-cluster of the factor in the promoter, -1000 to +100 bp from the transcription start site

Bound genes, continued:
ENSG00000227790, ATRN, OXLD1, DNAJC3-DT, ACBD3, MSL1, PFDN2, PCNT, RNF113A, IMPDH1, MIR3681HG, SEPTIN9, SMIM10L2A, MED10, MIF4GD, CFAP99, RRS1, XRN2, RAG1, FOXJ3, ENSG00000279886, TULP4, USP30, REV1, CMC1,
LOC124904613, TGFB1, RPS26, ILF3-DT, MIGA1, MAPK1IP1L, UBE2G2, MTERF4, PHF21A, ENSG00000274922, ARAP1, HMGN1, ZNF148, KLHL26, UNKL, MTERF1, ERCC6L2-AS1, GIN1, CXXC4, MRPL3, SENP1, NME6, DNAJB2, ATP13A3, AL356859.1,
NDUFV3, ATF3, BEX4, ENSG00000268061, NKAIN4, CUL2, EML6, CUL3, SPRYD4, DDX18, CDKN2C, ENSG00000238279, DNAAF8, ZNF512, DPH7, ADPRM, RPS2, UBQLN1, ENSG00000258101, PAQR8, PTEN, ANXA4, ZNF252P, PIERCE1, HYMAI,
TRIP11, ABCC12, ENSG00000260498, RTN4RL1, RBM34, MVK, NDUFB1, EMC10, PARGP1, GTPBP3, RAB27A, HDIP1, ZNF417, ENSG00000170919, DRC8, ZNF485, HS2ST1, APC, PMS2P3, CLN3, KRR1, DYNLL2-DT, SERPINB1, CDADC1, COPS7A,
PHF5A, FAM8A1, MIR4716, SFT2D3, IL9R, NAPB, RTEL1, ENSG00000140650, RPS20, NOTUM, PSMB7, AC074044.1, MSANTD4, RPUSD2, MAZ, ENSG00000258704, RNF7, DVL3, RNPS1, RPL35, TRAPPC3, RAD51AP1, SCRT1, SYNJ2BP, ZFAND2A-DT,
MKRN3, PRKAG1, VPS45, LOC124904631, SLC71A3P, COPS7B, C10orf88, SNORD54, ING3, ASL, DNAJA2-DT, TMEM167A, EMC1-AS1, RGS5, C11orf65, MCUB, ELOVL6, MRFAP1L2, YPEL3-DT, WASHC3, ADAMTSL5, ENSG00000265257, SYNJ2BP-COX16, SAMD4B, LMNB1-DT,
IMMP1L, NKIRAS2, AC022613.2, WASHC2A, ZNF232-AS1, SNRPE, H4C12, OXR1, ENSG00000256514, AHSA2P, B3GNT2, ENSG00000255073, LOC101927993, UBAC2, SCARNA13, HILPDA, SAXO2, ZNF384, AP2M1, PPCDC, SLC36A1, RNU6-1055P, INTS6-AS1, PSMC2, ENSG00000280734,
RWDD3, LINC01115, NCOR1, DNAJC2, LINC01816, RBFOX2, PLEKHO2, AC018558.1, C19orf12, FARSA, VIRMA, FCHO2, REST, KPNA4, FABP5P3, TMEM87A, FBXW7, GTF2H3, ENSG00000262633, RFX7, SAR1B, TCF12, RPL31, PNPLA4, SMG1P3,
CIDECP1, RAD50, DNAJC19, BCL7A, ZNF529, PRKCSH, SVBP, AC064801.1, IFNAR2, PANK3, AC245014.3, PSMB4, RFC4, LTAP1, LSM2, BBS4, C17orf58, CACNB1, OVCA2, USP9X, AL512598.1, CDK20, KNSTRN, MAX, ADAM17,
ENSG00000226212, UBL7, STK17A, FNIP1, USP31, INKA1, MARCHF6-DT, PPP3CC, BCL2L2, LMNB1, BOLA3-DT, ENSG00000244036, SELENOF, AC015912.3, KLF11, RTN4, CUL9, BCL2L1, CYB561D2, CCNDBP1, CHLSN, TIPIN, CMTM6, RFC2, TCF3,
ATP2B4, BCRP7, CCDC12, AC254629.1, TMEM60, ZNHIT2, GPRASP3, HACE1, ZNF8-DT, CGGBP1, SDHD, KIF5C, CCDC22, STX16, SOX2-OT, CYTH2, MIR6781, NHSL3, TCF24, ENSG00000228043, PIAS4, LINC03009, MITF, ERCC1, KIF9,
DNAJB6, AC010997.5, BMPR1A, MAP3K10, SACK1H, SGPL1, RAP1B, MRPL48, CDC23, OPA1, PDPK1, GFI1B, ARID4B, CLTCL1, RNVU1-31, IFT52, KATNAL1, RAB7A, MIR6821, NUTM2B-AS1, MIR933, CDK11A, CPSF6, AC012615.1, PFKM,
H2BC12, CD2BP2, PDE4C, RN7SK, MRPL47, COMMD5, USP39, TRMT10C, FGFRL1, SIPA1L1, LYRM7, PSMG3, ENSG00000214347, FSCN1, TSR1, ZNF213, PUS1, LRRC47, RRAS, SPNS1, UBE2B, TSLIG3C, SLC52A2, GUK1, POU2F3,
AC090826.2, MIR320A, ZNF558, GBA1LP, CDNF, CAB39, MAP3K11, ENSG00000259088, CAP1P2, POGZ, CCSAP, EGFL7, ENSG00000260521, CAMLG, AP000547.3, PXK, SNX25, NSUN5, PSMD13, CCT4, ZBTB26, MYL6, FXYD6, FAR2P2, LINC01465,
PHF23, GTF3C6, CIRBP, TMEM208, RNVU1-28, SNX30, AC009570.1, SLC22A5, C1RL-AS1, SMARCA2, UBA52, ZNF830, PPP3R1, METTL15, LINC02506, CCNG2, APTX, ILF3, BORCS5, DNTTIP2, CTDSP2, AC011815.1, KANSL1, RAC1, RBM3,
ZMIZ2, MAGOHB, MILIP, TMCO1, CCRL2, BLM, OSBPL9, RRP8, AC008734.2, PSD, TGIF2-RAB5IF, PPP1R13L, ENSG00000253882, SKIL, VPS33B, CCDC80, MAP3K4, CCDC92B, ZNF596, INTS6, NRSN2, IRF2-DT, AGPS-DT, LRRC59, TRIB3,
CDK5, ATF7, ENSG00000255254, KNOP1, USP38-DT, SEZ6, HOXB2, RDX, OGT, RNA5SP283, ZNF696, FBXL12, BRCA2, MALAT1, TAF10, GANC, AC009812.1, SEPHS2, SLC71A1, DSCC1, PHTF2, CYP20A1, PPP1R3B, NDUFAF1, SNX1,
HOOK2, TSC2, DNAAF3, MBD1, SNX5, STXBP2, DHFR, TSNAX-DISC1, SLC25A3, PRKCQ, RPL23AP5, TGFBR3, NECAP2, RNF44, TM9SF3, PRKCE, CRYM, ANKRD28, PRKN, CSNK1E, KCTD2, LMAN1, LOC105370061, ZNF32, FDFT1,
RNF139, INO80B-WBP1, TAF1A-AS1, GNPTG, ENSG00000169093, CCDC157, TMEM134, SFT2D1, TTLL12, CDCA2, NR4A1, UBAC2-AS1, CCZ1, ENSG00000218672, WDR11-DT, ZBTB7A, AGFG2, EPS15, PRKD2, GGA3, SLC25A32, FANCI, CCDC66, GET4, C6orf89,
USP38, NEK9, MIR210HG, GDAP2, AGGF1, SOS1, COPS8, NFIA, PPP1R15A, SCARNA16, ENSG00000242073, AL356488.2, DLGAP4-AS1, ENSG00000279140, DDX23, HECTD4, PTK2, ZC3H13, ZNF217, SLC1A5, WDR74, STYK1, ENSG00000267265, ENSG00000252211, LINC02709,
ARL14EP, USB1, LCDR, ENSG00000206828, DDX19A, ENSG00000256632, TUBGCP6, TRADD, HOMER2, RGL1, KCNH2, PPP1CC, METAP1, TCEANC, ALG12, CCNY, TRIM13, HNRNPUL1, APBB2, FBXO46, ENSG00000218027, NUF2, MPND, LOC105379327, RNF145,
GLYCTK, ENSG00000279212, AL133467.2, ZNF133, CHPT1, ZNF839, LOC124904695, PRR3, ENSG00000274430, POLR3K, ZDHHC8BP, PROS1, CCNF, EIF2B5, DYRK1A, FAM228B, EIF4G3, RPAP2, MOSPD1, AC022364.1, TIMM22, HNRNPH2, QRFP, ZC3H10, FBXO38,
ENSG00000247324, KBTBD4, AP3M1, ENSG00000279283, AL590714.1, ENSG00000254732, DNAJA2, F11-AS1, PIGL, ZNF529-AS1, RNF43, NLGN2, SNHG11, SEC23IP, CNOT7, ENSG00000268903, SRP19, NKAPP1, E2F8, CCDC25, DCAF15, ENSG00000266950, MED18, ENSG00000256028, FBXL5,
ENSG00000258677, ANAPC2, PA2G4, KHDC4, TSNAXIP1, ZFTRAF1, ENSG00000269307, CLCN3, MRPS10, NUDT13, BAIAP2L1, CDCA7, ACTN1-DT, MCM6, ZNF528-AS1, PNPLA6, ZNF300, CLP1, PTPN4, VPS51, ATP13A1, TSN, EMC1, SF3B6, TMEM184C,
XPO6, ADARB1, TNK2, TNFAIP1, AKR1E2, KMT5A, FDX2, HMGB1, CARD8, PIH1D1, ANO8, SQSTM1, PYGO2, APEH, RPL26L1, UBE2V1, EAF1, PLP2, ZNF407, H1-3, HDAC2, ENSG00000269303, ADNP-AS1, ENSG00000167807, EEFSEC,
NXF1, MIR4664, SLC25A11, MIR4487, ARL6IP5, POLD2, ITK, ZFX-AS1, IQCK, LMF2, IFT56, CBX3P2, LRRC27, NCAPH2, PPM1J, TOR1A, PHAX, ATAD2, TRERF1, ENSG00000181222, UHMK1, TMEM51-AS2, LSM1, SNHG17, FBXL2,
RFWD3, NCAPD2, CCND3, TATDN3, EXD3, ENSG00000255513, BDP1, RPA3, RPL37, MAGEB2, FOSL1, CALB1, SPCS1, ULK3, MORC3, PBX2, GPATCH3, AC106028.2, INAFM1, AGO2, ARHGEF12, DNAJC6, PCCB, AL080276.2, TCP1,
GALNS, RPS15, MRPS23, LOC107986277, TRIP4, AC025766.1, FBXO32, POLR3D, RPL39L, ATXN2L, ZC3H4, CAGE1, TADA2A, WFDC3, MIR194-2HG, TUBGCP2, FBXL19-AS1, AC005696.1, ZNF646, DIXDC1, RPS27, ENSG00000267174, ARL8B, GTPBP4, CCDC102B,
UPP2, MOSPD2, SLC39A6, MVB12A, DPH5, PGK1, SPAG4, SCAMP4, CDC26, MDC1, TCEA1, AP1S2, CSPP1, Z97205.2, ZNF791, SCYL1, ZNF655, ZNF594, FKBP1A, ZNF785, TMC7, CLTC, RNF167, FNDC3B, AP2B1,
ENSG00000265008, MROH8, TBL1X, UBC, ZNF8-ERVK3-1, ENSG00000233396, MYADM, SMIM19, DYNLL2, Z82244.2, AC100830.2, CBX4, RRAGC-DT, CBFA2T2, PIGBOS1, TMED7-TICAM2, POLR2J3-UPK3BL2, LOC105373418, ALG5, ATF7IP2, POM121C, C8orf82, PPP1R12A, COG5, SASS6,
LINC00240, SLC25A5, PFKFB3-AS1, UBE2H, DLC1, ELAPOR1, TSC22D4, C11orf68, PRKAR2B, KLHL20, RPS7, TBC1D13, ENSG00000264070, ENSG00000262879, OSER1, COMMD2, FCHSD1, PRR29, CHD4, INO80B, AURKAIP1, PRDX5, ASXL2, IRF2BP2, ELOF1,
H1-2, HSPA1A, PLK4, BCRP2, ENSG00000233509, MIR5087, H4C1, AC145285.6, VMA12, RER1, NETO2, HLA-DMA, TTI2, KIAA0319L, USF2, REPS1, ZNF580, ENSG00000267110, PLCG1-AS1, TNFRSF10A, ST20-MTHFS, EIF3L, LIN28B, TRABD-AS1, AP2S1,
CCZ1P1, VTI1A, BAIAP2, DOHH, AC002480.4, PALB2, ENSG00000253582, ZNF687-AS1, TRMT61B, CRELD2, AGPS, EXOC1, VRK1, FOXJ2, RPL14, NAGPA-AS1, RWDD3-DT, POMT2, MAP4, ENSG00000188002, ENSG00000271741, POLR1C, NKAP, PIH1D2, SLC35E4,
HEXIM2, FAM138E, AURKA, WDR38, TRIP13, AF111167.1, TMEM117, PPP1R14B, MCM8, PDE4A, CCDC7, TUSC2, ZNF497, ZMAT5, MRPL40, AC009133.4, MICB, GALNT11, BZW1, BABAM1, DBNDD2, PGAP6, ENSG00000267179, PDP1, ZBTB45,
ENSG00000224467, THADA, LTBP2, RALB, ENSG00000261002, SLC39A3, NOC3L, ENSG00000283577, ENSG00000259522, ENSG00000231840, AKIRIN1, ZNF282, ZFP41, SLC9A1, NDUFC1, ENSG00000277524, CCNT1, NDUFS4, STX18, CARHSP1, ANKLE2, GTF2E2, H2BC17, NIFK-AS1, ADAM10,
AP5Z1, ZNF581, ENSG00000215154, NSUN4, ZNF594-DT, NGRN, MAP2K5, SSR4P1, HERC3, DZIP3, ZNF451, AC116351.2, MAPKAPK3, IDH3B, CST3, ZKSCAN4, NOX5, AP001160.2, MIR3936HG, AL035420.3, SRBD1, CCDC163, LINC01446, PGBD5, RABGAP1L,
NPEPPS, PRDM15, SPRY4, LAMP1, PKN3, MANBAL, SLC25A38, RTF2, DPH5-DT, POLRMT, KRABD2, TACO1, CSAG1, NCLN, SIRT2, LINC02762, ENSG00000105889, TMEM69, HMBS, SAMD11, RPF2, ZIC2, STRN3, SMARCD1, ZNF444,
TMEM256, AREL1, AC068724.1, ZNF354A, NFKBIB, MIR548AU, TUBA1C, RBM45, NME3, SGO2, TRIM6-TRIM34, HK1, CENPQ, CDR2, UBXN11, RNF123, ELF2, SPTLC1, SNRPB2, ZNF654, FBXW8, AP001160.3, TFIP11, GSE1, PLD3,
RNU5F-1, ENSG00000275674, GATAD2A, LRSAM1, NDUFA12, CFL1, COPG1, MAPK8, EEF1G, Z99572.1, COX16, LINC01366, YIPF5, ADAM3A, HSBP1, RRP12, ZMPSTE24, MFSD11, DUT-AS1, CFAP298, MORF4L1, AAK1, ENSG00000278922, AC008572.1, CCT6B,
RABAC1, TMEM230, RFT1, SNORD48, ENSG00000272562, EIF2B4, PYCR3, RASSF3-AS1, TAF6L, DCP1A, FTL, ARV1, RNASEK, UNC50, GTPBP8, PPIP5K2, CZIB, GGACT, ENY2, ZNF500, AC073957.1, ENSG00000240063, ATF2, COMMD1, APH1B,
KATNBL1, SAV1, ANAPC5, C2orf69, ABCA17P, ENSG00000271857, GNL2, TYW3, PPIL3, SMC3, NBPF25P, ENSG00000275646, DTD2, QSER1, ENSG00000273154, SRXN1, AC010761.5, NUP62, LOC124904634, CARS1, TMEM38A, LINC02777, WARS1, PTGES2, RRP15,
L2HGDH, VPS37B, ATP6V1G2, SUDS3, ATN1, MIA2-AS1, XRCC1, DNM1, TNRC18, AC104506.1, YWHAZ, ZNF598, SPPL3, GALNT1, AC015908.4, DENND4B, RAB5B, HMGN3, MRPL12, CDC25B, AGBL3, ZNF511-PRAP1, KLHL21, PRRC1, RARG,
RNASEK-C17orf49, MNAT1, SIK3, ENSG00000236200, IRF2BP1, MRPL35, HMG20B, ENSG00000176124, EIF6, MTHFD2L, ALMS1, LINC01600, PIK3CA-DT, SLC25A17, ZDHHC4, TCOF1, RNA5SP21, MRPL51, Y_RNA, ZGPAT, HNRNPA0, ZSCAN2, MBTD1, AP001437.1, SLC66A1,
UBE2G1, TTC14-DT, DEK, MRPL54, CNIH2, GSR, GTPBP6, RNFT2, SNX12, AC117394.2, GTF2F1, DNAJB4, PRKCB, SLIRP, SPTAN1, ATF6, TPTEP1, RNF169, ZNF843, LINC02987, RFX5, ATP6V1C1, CTCF, MAST1, PPM1D,
RNU5B-1, ARFIP2, SMIM14-DT, CUTA, BMS1, CDIPT, TBCEL, OSGEPL1-AS1, CCNI, SCAP, LSM11, DTX4, SMYD3, RRS1-DT, UTP18, GLT8D1, PGM2, SHPK, ENSG00000163602, ENSG00000259867, PELP1, TRDMT1, TIGD5, AC010761.2, LAMB1,
PHB2, NPRL2, UQCRC2, IMPA1, FKBP8, MIR4453HG, SPRING1, ATG4C, NEDD1, INTS12, ANKRD54, BOLA3, RRM2, VEGFA, GUCD1, FBH1, KDM5C, AFF4, MTPAP, UQCR10, MIB2, LRP5, TMEM59, LPGAT1-AS1, RNVU1-15,
ARHGDIA, TSG101, MTA2, FRMD1, SPESP1, CHD9, ARPC5, ECI2-DT, UBAC1, ENSG00000273025, DNLZ, TUBB6, AC026691.1, ATG4B, CFL2, CHD2, SLC2A1-DT, PRIM2, SNHG7, ENSG00000225880, NCDN, RUBCN, ZFP36L1, FAM171A2, MICOS10-DT,
MSI2, EME2, RNF185, FAM234A, UNC13A, MCRIP2, RAP2C-AS1, SET, TSNAX-DT, TEPSIN, GPANK1, KIF3B, ENTPD5, MARCHF4, RAB37, PAIP1, GIT1, AC069185.1, VPS37D, SLC50A1, ADCK5, ZFAND3-DT, HSP90B1, ATP5F1D, NOC2L,
ADGRL1, SLC29A2, TDP1, UQCC5, PEMT, DPY19L4, TFAM, ENSG00000261029, AL359878.1, WDR25, RHOBTB1, CFLAR, METTL26, CSGALNACT2-DT, ENSG00000223768, GIHCG, ZNF689, CDKL1, USP34, ENSG00000259053, DBT, RNVU1-3, ENSG00000260281, FOXP4, PYROXD2,
LINC00964, H2AC6, UBE2E1, ENSG00000273015, USP1, PFDN4, KDM2A, PEX26, PTPN11, ENSG00000229388, CIB2, ENSG00000233797, ATIC, TSPAN10, DNAJC1, CCDC9, AC007834.1, UTP25, MCM3AP, GLUD1P3, BCAT1, FAM114A2, MYL5, KDM3B, AC015871.4,
USF1, ENSG00000228323, ENSG00000120709, CTDSP1, ACO2, TNPO2, RPL4, TMEM237, SLC8B1, ZNF333, TYW5, GABARAP, ZNF207, CCNC, ELK1, DIAPH1, CALR3, CLNS1A, ENSG00000176933, PSMD14-DT, DDB1, CSNK1G1, GPN1, ZNF496, MED31,
FBXL4, PTPMT1, GSTA4, EHMT1, ENSG00000260774, TRA2B, AREG, SERTAD2, OCIAD1, SP140L, PEPD, FAM168A, MRPL10, HPCA, YPEL3, LOC124902769, MIR3143, SIRT1, PIGB, MAP4K1, RSRP1, TTC7A, LINC00652, PUF60, UQCRFS1-DT,
EZR, SAT1, RPS15A, AP000936.1, ENSG00000276089, CRTC3-AS1, MCM3AP-AS1, MRPL18, AP000692.2, DBP, AGFG1, CDC42EP4, FBXO22, ZSCAN25, BAZ1A-AS1, MIR1205, AC083880.1, MFF-DT, ADAP2, GDAP1, CREB3, RTEL1-TNFRSF6B, AL590787.1, ARK2N, RNF220,
SPOPL, ENSG00000279840, DMAC2L, KIAA1143, PTBP1, SNX10, ENTPD3-AS1, ZNF746, KLF16, PTP4A2, PRKDC, PRPF4, BMS1P4-AGAP5, AFG2A, SYNGAP1, FH, DDX1, CIP2A, OTUD5, ERBB2, COPS9, C6orf62, SPG21, LINC02798, TRAPPC2L,
ENSG00000239969, SERGEF, SNX18, HS3ST3B1, PSMD12, FKBP10, ATP2A2, RPSAP31, NAAA, TFIP11-DT, TMEM91, CDK9, MRPL1, ENSG00000272662, C2orf68, STXBP3, USPL1, CIRSR, ENSG00000236617, ENSG00000231916, ITGB4, P2RX1, DCAF13, PCGF2, POLR1G,
POMT1, ARHGEF11, H3C4, EDC3, STYXL1, PEX6, ALKBH2, SNF8, NRAS, EHBP1, ZNF671, LINC02166, SCYL3, ZNF805, MCIDAS, ACTN1, SNRNP25, PNRC1, NCK1-DT, SLC25A29, NET1, DDX27, LINC01547, ZNF555, SDF4,
MRPL28, MIOS, DUT, ARMC1, SHOX2, KIF15, GSEC, PPP1R8, EIF1, FARS2, BCAS2, AFF4-DT, LINC00471, ZNF770, FAM222B, SDHC, DNAJC16, ZNF280D, CCSER2, SMUG1, DHX30, ATP13A4, NRBP1, SPHK2, ZNF609,
AK4, SURF6, TFRC, BLOC1S3, NUDT1, CDKL3, ITSN1, COASY, TBC1D19, IFT70B, IST1, OCRL, TSEN54, UVSSA, ENSG00000279132, AGO1, FBXO34-AS1, BLTP2, USP16, CARMIL2, MCM5, NELFB, SURF1, NOP56, DCUN1D5,
FASN, MAPK9, ENSG00000260007, ATF5, PTBP3, TCF7L2, ENSG00000202360, SDAD1P1, SLC35H1, ZEB2, SSU72, DERL1, MRPL43, AC145285.3, CDH24, SNX17, RNVU1-18, CNOT11, SLC35B3, MAPT, MBTPS2, ZNF112, AP4B1, PPP2R5B, ENSG00000226445,
ENSG00000253603, PHF19, PTK7, XKR4-AS1, RANGAP1, DYNLT2, VPS53, CDK4, FOXA3, HYCC1, C1orf122, NELFA, DNAJB12, LOC105369167, LINC02613, TUFM, MECOM, CD63-AS1, FOXK2, ZFAND5, RIC8A, EMG1-1, CAMKK1, EXOSC1, ZNF740,
ADPRHL1, BAG4, TRMT10B, RPS21-DT, MXD1, ZNF227, YWHAQ, SPATA2, ZFYVE26, FBXO3, PDZD7, ZNF747, ENSG00000267121, LRRC14, TNKS, CCR5AS, MRPL33, ZBTB11, AVIL, ZKSCAN5, CROCCP2, NR2C2, NME1-NME2, NUDT18, EGLN2,
KCTD10, FAM32A, YAF2, C19orf25, PRRG2, FAM21EP, ENSG00000238058, RSU1, INKA2, NACC1, RUFY3, ATP6V1G2-DDX39B, PRKAG2, CLASP1, MBD5, RAB14, TMEM161B-DT, CTTN, DDX55, DIS3L2, AAR2, UBL7-DT, SLC15A4, LHFPL5, COPS5,
GPAT3, TJP3, AC096920.1, MAGED1, TRMT112, CETN3-AS1, EMC3, MSANTD2-AS1, DENND2B, VPS11, WASHC2FP, HEXA-AS1, TMUB2, TTC23L, BBIP1, JKAMP, NTAN1, GTF2B, TAP2, PMAIP1, PLEC, ETV2, TRG-AS1, ENSG00000229970, GTF2I,
RPL28, RAD21, ZCCHC8, ENSG00000235354, ENO1-AS1, USP21, ENSG00000259943, KCTD5, ENSG00000268230, AL627171.1, HERPUD1, KPNB1-DT, SLC25A51, PIK3CB, GRPEL2, FAM193B, CA2, PIGV, AL139035.1, TFCP2, TIMM50, TUBA4A, ENSG00000262481, SRP54, ELP1,
TAS1R1, RPS6KA5, PARP12, ARHGAP18, AIRIM, NOC2LP1, OSER1-DT, ENSG00000279257, H2BC4, G3BP1, FBXO34, SSBP2, IRF2, ENSG00000115239, ATP6V0B, CCDC91, SLC33A1, PTMA, IGSF9, TPP2, SZT2, CHMP1B, BCKDK, MRPS24, TSSK3,
USP48, FLYWCH2, LSM14B, ZNF177, ANKRD13C, JADE1, HINT1, PSMD4, ENSG00000269476, LAS1L, ZNF41, ENSG00000181135, ABHD17A, ZNF316, UFC1, RPL27, BHLHE40-AS1, CFAP43, AMDHD2, IGF2BP3, AC103952.1, SNORD3J, PLEKHA2, MGME1, HIPK1,
ZNF587B, KCTD21, POLR2C, KMT5B, COX17, DYNC1I2, MCL1, FNTA, UNK, ZNF268, ARHGEF7, NINJ2-AS1, ZNF808, ENSG00000265888, ZNF524, HBP1, MRGPRG-AS1, GSK3B, ZNF510, CRYBG2, ENSG00000203321, CCDC28A-AS1, TRMT1, SEC31A, C1orf52,
MPHOSPH6, ATL2, STK26, CUL4B, MAGEF1, TP53TG5, SEC61G-DT, MGRN1, ENSG00000228293, GPR137, ERMAP, NOS3, CREG1, RAD51C, ETNK1, NUTF2, PSMB1, PERM1, PYROXD1, LOC107984948, POLR2J, CLCN7, NKAIN1, CAMSAP1, ENSG00000263212,
CDK5RAP1, LTO1, IFRD1, GOLGA1, RNU6-1160P, HSPA8, HCFC1R1, GNG5, CAT, ENSG00000232065, RNF216, ACTR2, GMPR2, YAE1, RN7SL2, AC139493.2, ZNF432, FGD5-AS1, SYP, DUS4L, RHBDD3, ST3GAL3, RPL18, RNU5E-1, MYEOV,
ZZZ3, RPN1, UTP4, SNU13, ENSG00000261514, BPNT2, PAAF1, RHOT2, PHF20L1, AGPAT4, MED15, ZNF155, ABCF1, TJP2, EHHADH, MRPL16, PPP3CA-DT, MIR548AL, MTF2, ENSG00000260778, CHTF8, ATP11C, CTNNB1, MFN1, CHAF1A,
RBAK-RBAKDN, NUDT3, NUP54, AK7, ZNF687, EIF4EBP2, ENSG00000227491, TPGS1, PPIL2, DRAP1, MRPL44, PPP2R5C, SCRN3, ENSG00000203546, ENSG00000270419, GRB2, IKZF4, CNOT1, EIF3J, PRKCQ-AS1, GBA1, PDCD7, ENSG00000263020, METTL9, ZFPL1,
AP3S2, SRPRA, LOC101928525, ERGIC3, PPP3CA, NOP10, AC025048.1, AC105137.2, CYLD, PTPA, ZNF251, MAP2K5-DT, TTC13, KANSL2, STAG1-DT, UBE2Q1, NSL1, A1BG-AS1, IQANK1, AC092431.1, RCOR3, SLC35A3, MAML3, CSTF2, ANKRD20A11P,
MADD, ZNF569, E4F1, LOC124904039, DLG2, PFKFB2, PRSS27, TNPO1, SIRT6, Z98752.4, MYOM2, CYBA, UQCC1, H3-3B, THRB, AC084125.1, CCNB1, POGK, CDCA8, C3orf86P, HDAC1, RNVU1-26, AC120498.9, NUP107, CNPPD1,
APPL2, PTPN23-DT, ENSG00000280303, EIF3M, TRPM4, ENSG00000258325, EPC1-AS1, VPS9D1, MIR378D2HG, SMIM15, PREPL, CRK, CCT6A, CDK13, GTF2IP4, AK3, FAM76B, ISG20, C1orf74, RHCE, DNAJC14, HGSNAT, PLEKHM3, ZKSCAN2, ZNF200,
FAM174C, ATP1B3, NOL4L, ENSG00000280331, ZNF226, FOS, MAGI3, PTGES3L-AARSD1, RAP2C, AC011445.2, TWF1, WDTC1, MIR210, DYNC2I1, PSPH, SECISBP2, RNU12, CDT1, HIRA, ATP6V1A, SAT1-DT, ENSG00000258957, EIF3J-DT, NUDCD1, VPS16,
EIF2B1, AC093677.2, YBEY, WDR53, SNX8, CLTB, ARHGAP1, CLUH, BARHL1, SHKBP1, AC022098.4, KLHL25, ZFYVE28, VDAC3, MED4, ENSG00000259753, SSBP1, ZNRF2, YIF1A, KIDINS220, ZNF865, GVQW3, LUC7L2, MAP3K8, CORO7-PAM16,
ENSG00000236269, ENSG00000248503, CABLES2, FUS, EFCAB7, ZNF223, CES2, MORN1, RN7SL698P, MROH1, ENSG00000196605, YRDC, BTF3, PARL, CTDNEP1, SGMS1, ZFP64, LINC02882, MACF1, LLPH-DT, CDK1, MZT2B, RCC2, FANCB, METAP1D,
SLC22A23, CFAP69, LIG4, PSMC1, ENSG00000229862, STOML1, SUN1, SIRAL1, SRP72, PI4K2B, VWA7, ZNF292, PSMA6, ENSG00000245958, LOC124900430, TXNIP, TRIM39, CTU2, PIM3, APBA3, KAT2B, TEX14, POLDIP3, KCTD9, COA1,
CRYBG1, ENSG00000229421, C17orf75, SAG, IRX5, ATP6V1D, GORAB-AS1, CXCL2, ENSG00000272277, YJU2B, YOD1, HIPK2, ADAT3, GMFG, TRIM37, EPM2A, MIEF1, NIPBL, ENSG00000262660, PKNOX1, RN7SL657P, DYM, ANKRD13B, KLHL5, CSE1L-DT,
ZBED8, PAK1, TTC1, RWDD4, RUSF1-DT, APLP2, ROMO1, PGBD1, C19orf84, HNRNPU, UBN2, CYP2R1, SLC9A5, AC022784.3, CPB2-AS1, RBMX, TMEM102, TRABD, LINC01128, NUDCD3, METTL21A, FUNDC1, YJU2, MFAP1, ENSG00000248925,
ADNP, SLC37A3, RIOK3, NDUFA13, POMP, CARD19, ZBTB14, ENSG00000244879, STMN3, NUP205, HEMK1, P3H4, RACK1, GAN, THAP2, KANSL1-AS1, TMEM115, TRMT6, SHFL, ENSG00000233058, TMEM39A, CIAO1, SNORA48, ENSG00000280414, MAD2L2,
BCL9L, TMEM63B, TIMM44, MPG, CCDC138, SYMPK, ALKBH1, TAF12, RECQL4, H2AC20, C1QBP, ZNF45, SEC1P, GPBP1L1, CDC42, TREML2, SMG8, ACTL6B, RN7SKP92, MOSMO, C2, RUVBL1, AZIN1, CACTIN, ACSL6,
HDAC11, TPM4, DPCD, RANBP9, ENSG00000258674, ENSG00000259984, INTS14, MRPS28, ITGB3BP, MIR1538, TRMU, ZFP14, ENSG00000224358, ADAM11, HARS2, WEE1, NRBF2, TMEM101, ATP1B1, ZBED4, ENSG00000256594, PCED1A, FRS2, PRMT2IP, FAM20B,
FRA10AC1, ENTPD6, ENSG00000230731, EIF3H, ENSG00000225446, ENSG00000279901, CEP192P1, UBA5, IQCN, EPS15-AS1, NLK, FBXO11, NSD3, RPL32, ATXN1L, RNMT, METTL17, RNF170, PIDD1, DDX46, IKBKG, MANSC1, CSNK2A1, SYT7, ENSG00000268750,
PRR29-AS1, UBE2M, VAMP4, TAX1BP1-AS1, ZNF398, JARID2-AS1, AC068205.2, TTC39A, ENSG00000283023, ELOC, RTN4RL2, UNKL-AS1, ALG10B, ZNF595, LYRM1, SLC38A6, IMPACT, SNRNP27, PGAP4, TMBIM1, ZBTB10, ABCB9, CCDC121, MIR4706, ZFC3H1,
HS3ST3A1, TFE3, MKRN1, SERTAD3-AS1, SSNA1, ZNF319, NOD1, RAD9A, ENSG00000280367, EXD2, ZNF79, LOC105372430, ENSG00000235035, VANGL2, EEF1D, GAS5, DENND6B, RRBP1, MMADHC, GGA1, KLHL18, STARD4, GOLGA3, GLTP, LPIN2,
EXT1, RFESD, EPOR, WRAP53, PPP1CA, ZNF236-DT, SCFD1, MCRS1, CHID1, SEC11A, LSS, RABEP1, ENSG00000260156, ENSG00000224063, RIMOC1, TLCD1, ANXA2, UCHL5, PORCN-DT, MIA2, LRWD1, FAF1, GEMIN8, ARRB2, RBBP5,
NUP210, RSRC1, CREBRF, NPM1, BLOC1S4, MOB3A, PSMA4, KDM6B, MRM2, NGLY1, ARHGAP4, LOC100130612, TIMM23, DPP9, POLD3, UQCC4, DYNLRB2, PRPF18, TBC1D5, NFX1, PTGES2-DT, MMS22L, TAOK1, FUZ, WBP2,
P4HB, TVP23C, ENSG00000277072, KAT14, ENSG00000221990, SPR, NCOA2, ENSG00000263934, DPH1, FBXL16, JPX, CSTF3, SENP2, NPTN, GUSB, UTP14A, BRIX1, SLX4, VTA1, RASGEF1A, FZR1, CSK, ST3GAL5, UBL3, NOM1,
FSIP2, CFAP57, ZNF644, METTL14, AC010205.1, AP003419.2, TMEM164, RAD18, CKMT2-AS1, XRCC4, HIPK1-AS1, OSBP2, JOSD1, RAB24, CSAG4, PDE6D, BECN1, UTP23, ILK, ENSG00000272192, DYNC2LI1, KAT8, WDR90, DDX19A-DT, DNASE1,
ENSG00000272647, ZFAND1, BUD13-DT, NDUFB5, FBXL18, ZNF517, ABL2, TMEM179B, AKR7A2, CFAP276, ORC4, TTLL1, ZBTB37, ABHD13, ZDHHC16, G6PC3, PPID, ENSG00000250159, RAP2B, GRIPAP1, CLCF1, SSBP4, NUBPL, C12orf57, MAPDA,
ZBED8L, BRD3OS, PABIR2, SLC8A2, STX4, ENSG00000158169, TWNK, ZC3HC1, SERINC5, GRIN3B, GUSBP1, RHOBTB3, LRRC46, MAPK9-DT, AC004471.1, SERPINH1, QTRT1, PLPP1, REXO4, SLC9A8, TIMM10B, ERP44, PTPN2, ACAP3, CASC11,
NFYC, TLN1, VPS8, DHX36, OTUD4, CD63, ZNF425, RNASEH2C, AC008406.3, SNHG10, CENPT, TMPOP2, ZNF513, UBXN1, CREB3L4, ENSG00000227775, CLN6, SLC38A5, ENSG00000255292, PPP2R1A, AGAP3, PTGR3, SRP9, SNHG20, KISS1R,
ENSG00000229539, CSAD, DCUN1D4

Factor: KDM4B (lysine demethylase 4B)
